# MP:0003132 increased pre-B cell number

Organism: Mus musculus
Source: Enrichr library MGI Mammalian Phenotype 2017
Set type: genes associated with a phenotype

Genes (25):
Nfkbia Il2 Ikzf3 Plcg2 Cd79a Igk-J Bcl2 Igh-J Sh3bp2 Fes Bmf Pnp Siglecg Igkc Vpreb1a Cd72 Ssbp2 Cdh17 Vamp3 Ptpn2 Fshr Blnk St6galnac2 Ikzf1 Mtss1
